GO term: regulation of smooth muscle tissue development
Species: Sus scrofa
Database: Gene Ontology annotations
Description: Any process that modulates the frequency, rate or extent of smooth muscle tissue development.
Identifier: GO:1905899
Parent terms: is a regulation of muscle tissue development
Regulates: regulates smooth muscle tissue development
Aspect: biological process
Evidence codes: IEA electronic annotation

Genes annotated directly (1):
- TNN (tenascin N): involved in, IEA
